Bendamustine
Homo sapiens, DSigDB

Evidence: PubChem bioassay activity

Targets (1):
- TDP1 (tyrosyl-DNA phosphodiesterase 1): Potency 18.8375 uM
